Set: MP_JOINT_DISLOCATION
Species: Mus musculus
Database: MSigDB 2026.2.Mm, Mammalian Phenotype Ontology
Description: displacement of one or more bones of a joint from the normal position; common sites include the shoulder, patella, elbow, wrist, finger and hip; a partial dislocation is referred to as a subluxation
Exact source: MP:0030795

Members (10):
Bmpr1b Ccn3 Col1a1 Fign Gdf5 Idua Tbx4 Tnf Zap70 Zeb1
